digestive system development
Macaca mulatta, Gene Ontology annotations

The process whose specific outcome is the progression of the digestive system over time, from its formation to the mature structure. The digestive system is the entire structure in which digestion takes place. Digestion is all of the physical, chemical, and biochemical processes carried out by multicellular organisms to break down ingested nutrients into components that may be easily absorbed and directed into metabolism.

Identifier: GO:0055123
Parent terms: is a system development; is a animal gross anatomical part developmental process
Child terms with annotated genes: exocrine pancreas development (1); digestive tract development (48)
Aspect: biological process
Evidence codes: IEA electronic annotation

Genes annotated directly (1):
- HIP1R (huntingtin interacting protein 1 related): involved in, IEA

Further genes annotated to more specific terms (49):
SMO, AGR2, NPHP3, SRC, ZIC3, PTF1A, KCNQ1, SFRP5, CDX1, PDGFA, COBL, PKD1, DACT1, SIX2, PCSK5, SOX11, NIPBL, IL6ST, CHRD, EDNRB, FOXE1, WNT11, STRA6, SALL1, SOX17,
CBFA2T2, CDX2, CHD8, YAP1, CDX4, ARX, NPR2, PTK6, TNF, DNAAF1, CXCL8, ID2, PKDCC, RARB, RARRES2, CCDC39, FOXF1, NKX2-6, DNAAF19, PDGFRA, EPHB3, CLMP, TGFB2, KIT
